# protein trimerization (GO:0070206)

Organism: Danio rerio
Source: FishEnrichr library GO Biological Process GeneRIF Predicted zscore
Set type: genes predicted for the term from their co-expression with genes already linked to it

Genes (71):
- ahr2 (aryl hydrocarbon receptor 2)
- buc (bucky ball)
- ca15b (carbonic anhydrase 15b)
- ccdc80 (coiled-coil domain containing 80)
- cdc14aa (cell division cycle 14Aa)
- cdh5 (cadherin 5)
- cebpa (CCAAT enhancer binding protein alpha)
- crb1 (crumbs cell polarity complex component 1)
- creb3l2 (cAMP responsive element binding protein 3 like 2)
- ctsba (cathepsin Ba)
- cyp1a (cytochrome P450, family 1, subfamily A)
- dusp6 (dual specificity phosphatase 6)
- elovl4b (ELOVL fatty acid elongase 4b)
- epas1b (endothelial PAS domain protein 1b)
- ephb4b (eph receptor B4b)
- fhl1b (four and a half LIM domains 1b)
- furina (furin, paired basic amino acid cleaving enzyme a)
- gadd45aa (growth arrest and DNA damage inducible alpha a)
- gatd3l (glutamine amidotransferase class 1 domain containing 3, like)
- gna12a (G protein subunit alpha 12a)
- hs3st3l (heparan sulfate (glucosamine) 3-O-sulfotransferase 3-like)
- igf2b (insulin like growth factor 2b)
- il6st (interleukin 6 cytokine family signal transduce)
- inhbb (inhibin subunit beta B)
- ippk (inositol-pentakisphosphate 2-kinase)
- itgb8 (integrin subunit beta 8)
- kdm7aa (lysine demethylase 7A a)
- kita (KIT proto-oncogene, receptor tyrosine kinase a)
- kitlga (kit ligand a)
- klf2b (KLF transcription factor 2b)
- klf6a (KLF transcription factor 6a)
- loxl3b (lysyl oxidase like 3b)
- lrp2a (low density lipoprotein receptor-related protein 2a)
- ltbp3 (latent transforming growth factor beta binding protein 3)
- mafba (MAF bZIP transcription factor Ba)
- micall2a (mical-like 2a)
- mmp11b (matrix metallopeptidase 11b)
- mmp13a.1 (matrix metallopeptidase 13a, tandem duplicate 1)
- mmp14b (matrix metallopeptidase 14b (membrane-inserted))
- mpx (myeloid-specific peroxidase)
- myh9a (myosin, heavy chain 9a, non-muscle)
- mylipa (myosin regulatory light chain interacting protein a)
- myo1b (myosin IB)
- myo1cb (myosin Ic, paralog b)
- ndrg1b (N-myc downstream regulated 1b)
- nme2b.1 (NME/NM23 nucleoside diphosphate kinase 2b, tandem duplicate 1)
- opn1lw1 (opsin 1 (cone pigments), long-wave-sensitive, 1)
- opn4.1 (opsin 4.1)
- pard6gb (par-6 family cell polarity regulator gamma b)
- pdgfrb (platelet-derived growth factor receptor, beta polypeptide)
- piezo1 (piezo type mechanosensitive ion channel component 1 (Er blood group))
- pitpnaa (phosphatidylinositol transfer protein, alpha a)
- plxnb2a.1 (plexin b2a, tandem duplicate 1)
- pmelb (premelanosome protein b)
- prdm5 (PR domain containing 5)
- prnpa (prion protein a (Kanno blood group))
- rbp3 (retinol binding protein 3)
- rho (rhodopsin)
- rhol (rhodopsin, like)
- shhb (sonic hedgehog signaling molecule b)
- slc25a25a (solute carrier family 25 member 25a)
- spi1b (Spi-1 proto-oncogene b)
- svep1 (sushi, von Willebrand factor type A, EGF and pentraxin domain containing 1)
- swap70b (switching B cell complex subunit SWAP70b)
- tgfb3 (transforming growth factor, beta 3)
- tlr5a (toll-like receptor 5a)
- tlr5b (toll-like receptor 5b)
- tnfrsf1a (tumor necrosis factor receptor superfamily, member 1a)
- tspan36 (tetraspanin 36)
- unc119a1 (unc-119 lipid binding chaperone a1)
- yap1 (Yes1 associated transcriptional regulator)
